PD183058
Homo sapiens, Probes & Drugs

Targets (16):
- GABRA4 (gamma-aminobutyric acid type A receptor subunit alpha4): biochemical pActivity 5.71
- GABRD (gamma-aminobutyric acid type A receptor subunit delta): biochemical pActivity 5.71
- GABRA5 (gamma-aminobutyric acid type A receptor subunit alpha5): biochemical pActivity 5.71
- GABRB3 (gamma-aminobutyric acid type A receptor subunit beta3): biochemical pActivity 5.71
- GABRE (gamma-aminobutyric acid type A receptor subunit epsilon): biochemical pActivity 5.71
- GABRG2 (gamma-aminobutyric acid type A receptor subunit gamma2): biochemical pActivity 5.71
- GABRA2 (gamma-aminobutyric acid type A receptor subunit alpha2): biochemical pActivity 5.71
- GABRB1 (gamma-aminobutyric acid type A receptor subunit beta1): biochemical pActivity 5.71
- GABRQ (gamma-aminobutyric acid type A receptor subunit theta): biochemical pActivity 5.71
- GABRA6 (gamma-aminobutyric acid type A receptor subunit alpha6): biochemical pActivity 5.71
- GABRB2 (gamma-aminobutyric acid type A receptor subunit beta2): biochemical pActivity 5.71
- GABRG1 (gamma-aminobutyric acid type A receptor subunit gamma1): biochemical pActivity 5.71
- GABRG3 (gamma-aminobutyric acid type A receptor subunit gamma3): biochemical pActivity 5.71
- GABRA3 (gamma-aminobutyric acid type A receptor subunit alpha3): biochemical pActivity 5.71
- GABRA1 (gamma-aminobutyric acid type A receptor subunit alpha1): biochemical pActivity 5.71
- GABRP (gamma-aminobutyric acid type A receptor subunit pi): biochemical pActivity 5.71
